Organism: Bos taurus
Source: Gene Ontology annotations
Aspect: molecular function
Evidence codes: IBA biological aspect of ancestor; IEA electronic annotation; ISS sequence or structural similarity

Genes annotated directly (3):
- GSPT1 (G1 to S phase transition 1): enables, IBA; IEA
- GSPT2 (G1 to S phase transition 2): enables, IBA; IEA
- MTRF1L: enables, IEA; ISS

Genes annotated directly: enables, IEA (4):
- ETF1
- MTRFR
- MTRF1
- MRPL58 (mitochondrial ribosomal protein L58)

GO term: translation release factor activity
Involved in catalyzing the release of a nascent polypeptide chain from a ribosome.
Identifier: GO:0003747
Parent terms: is a translation termination factor activity
Child terms with annotated genes: translation release factor activity, codon specific (3); translation release factor activity, codon nonspecific (1)
